# increased anti-histone antibody level

Organism: Mus musculus
Source: Mouse Genome Informatics, Mammalian Phenotype annotations of single-gene genotypes

elevated level of antibodies to histones present in the sera

Genes whose perturbation gives this phenotype (11):
- Bcl2l11 (BCL2 like 11): Bcl2l11<tm1.1Ast>/Bcl2l11<tm1.1Ast> PMID:18275831
- C1qa (complement component 1, q subcomponent, alpha polypeptide): C1qa<tm1Mjw>/C1qa<tm1Mjw> PMID:9590289
- Cdkn1a (cyclin dependent kinase inhibitor 1A): Cdkn1a<tm1Led>/Cdkn1a<tm1Led> PMID:11970874; Cdkn1a<tm1Tyj>/Cdkn1a<tm1Tyj> PMID:10655105
- Dnase1 (deoxyribonuclease I): Dnase1<tm2092.1Arte>/Dnase1<tm2092.1Arte> PMID:30758851
- Dtx1 (deltex 1, E3 ubiquitin ligase): Dtx1<tm1.2Mzl>/Dtx1<tm1.2Mzl> PMID:19592273
- Fas (Fas cell surface death receptor): Fas<lpr>/Fas<lpr> PMID:18275831
- Gadd45a (growth arrest and DNA-damage-inducible 45 alpha): Gadd45a<tm1Ajf>/Gadd45a<tm1Ajf> PMID:11970874
- Ikzf3 (IKAROS family zinc finger 3): Ikzf3<tm1Kge>/Ikzf3<tm1Kge> PMID:12574333
- Ro60 (Ro60, Y RNA binding protein): Ro60<tm1Woln>/Ro60<tm1Woln> PMID:12788971
- Scarf1 (scavenger receptor class F, member 1): Scarf1<tm1Tkms>/Scarf1<tm1Tkms> PMID:23892722
- Traf3ip2 (TRAF3 interacting protein 2): Traf3ip2<tm1.1Lix>/Traf3ip2<tm1.1Lix> PMID:15485634; Traf3ip2<tm1.1Lix>/Traf3ip2<tm1.1Lix> PMID:22585710

Identifier: MP:0004796
Parent terms: is a increased anti-nuclear antigen antibody level
